Organism: Homo sapiens
Source: Harmonizome dataset HMDB Metabolites of Enzymes
Set type: metabolite
Association: protein-metabolite associations by manual literature curation
Measurement: association by literature curation

Genes (39):
- B3GALT5 (beta-1,3-galactosyltransferase 5)
- B3GNT5 (UDP-GlcNAc:betaGal beta-1,3-N-acetylglucosaminyltransferase 5)
- CD1A (CD1a molecule)
- CD1B (CD1b molecule)
- CD1C (CD1c molecule)
- CD1D (CD1d molecule)
- CD1E (CD1e molecule)
- CPTP (ceramide-1-phosphate transfer protein)
- GBA2 (glucosylceramidase beta 2)
- GBGT1 (globoside alpha-1,3-N-acetylgalactosaminyltransferase 1 (FORS blood group))
- GLTP (glycolipid transfer protein)
- GLTPD2 (glycolipid transfer protein domain containing 2)
- GM2A (ganglioside GM2 activator)
- GPAA1 (glycosylphosphatidylinositol anchor attachment 1)
- LBP (lipopolysaccharide binding protein)
- NPC2 (NPC intracellular cholesterol transporter 2)
- PIGA (phosphatidylinositol glycan anchor biosynthesis class A)
- PIGB (phosphatidylinositol glycan anchor biosynthesis class B)
- PIGC (phosphatidylinositol glycan anchor biosynthesis class C)
- PIGF (phosphatidylinositol glycan anchor biosynthesis class F)
- PIGG (phosphatidylinositol glycan anchor biosynthesis class G (EMM blood group))
- PIGH (phosphatidylinositol glycan anchor biosynthesis class H)
- PIGK (phosphatidylinositol glycan anchor biosynthesis class K)
- PIGL (phosphatidylinositol glycan anchor biosynthesis class L)
- PIGM (phosphatidylinositol glycan anchor biosynthesis class M)
- PIGN (phosphatidylinositol glycan anchor biosynthesis class N)
- PIGO (phosphatidylinositol glycan anchor biosynthesis class O)
- PIGP (phosphatidylinositol glycan anchor biosynthesis class P)
- PIGQ (phosphatidylinositol glycan anchor biosynthesis class Q)
- PIGS (phosphatidylinositol glycan anchor biosynthesis class S)
- PIGT (phosphatidylinositol glycan anchor biosynthesis class T)
- PIGU (phosphatidylinositol glycan anchor biosynthesis class U)
- PIGV (phosphatidylinositol glycan anchor biosynthesis class V)
- PIGW (phosphatidylinositol glycan anchor biosynthesis class W)
- PIGX (phosphatidylinositol glycan anchor biosynthesis class X)
- PIGY (phosphatidylinositol glycan anchor biosynthesis class Y)
- PIGZ (phosphatidylinositol glycan anchor biosynthesis class Z (Gwada blood group))
- PLEKHA8 (pleckstrin homology domain containing A8)
- PLEKHA8P1 (pleckstrin homology domain containing A8 pseudogene 1)

Set: Ganglioside GD1b (d18:0/20:0)
Link: http://www.hmdb.ca/metabolites/HMDB11813
